# glycerolipid catabolic process (GO:0046503)

Organism: Danio rerio
Source: FishEnrichr library GO Biological Process 2018
Set type: genes annotated to a Gene Ontology biological process

Genes (11):
- abhd6b (abhydrolase domain containing 6, acylglycerol lipase b)
- si:ch73-55i23
- abhd2b (abhydrolase domain containing 2, acylglycerol lipase b)
- gpcpd1 (glycerophosphocholine phosphodiesterase 1)
- abhd2a (abhydrolase domain containing 2, acylglycerol lipase a)
- pla2g4f
- abhd12 (abhydrolase domain containing 12, lysophospholipase)
- pla2g4aa (phospholipase A2, group IVAa (cytosolic, calcium-dependent))
- abhd6a (abhydrolase domain containing 6, acylglycerol lipase a)
- pla2g4ab (phospholipase A2, group IVAb (cytosolic, calcium-dependent))
- zgc:101699 (zgc:101699)
